# CREM (cAMP responsive element modulator) (part 3 of 4)

Organism: Homo sapiens
Source: TFLink, small- and large-scale evidence

Targets, continued:
MSANTD1, MSANTD2, MSANTD3, MSANTD4, MSC, MSGN1, MSH2, MSH3, MSH4, MSH5, MSH6, MSI1, MSI2, MSL1, MSL3, MSLNL, MSMO1, MSMP, MSRA, MSRB1, MSRB2, MST1, MST1R, MSTO1, MSX1,
MSX2, MT1X, MT2A, MTA2, MTA3, MTBP, MTCH1, MTCH2, MTCL1, MTCL2, MTCP1, MTDH, MTERF1, MTERF2, MTERF3, MTERF4, MTF1, MTF2, MTFP1, MTFR1, MTFR1L, MTFR2, MTG1, MTG2, MTHFD1,
MTHFD1L, MTHFD2, MTHFD2L, MTHFR, MTHFS, MTHFSD, MTIF2, MTIF3, MTLN, MTM1, MTMR1, MTMR10, MTMR12, MTMR14, MTMR2, MTMR4, MTMR6, MTMR8, MTMR9, MTNAP1, MTO1, MTOR, MTPAP, MTPN, MTR,
MTRES1, MTREX, MTRF1, MTRF1L, MTRFR, MTRR, MTSS1, MTSS2, MTTP, MTURN, MTUS1, MTUS2, MTX1, MTX2, MTX3, MUC1, MUC3A, MUC5B, MUCL3, MUL1, MUS81, MUTYH, MVB12A, MVB12B, MVD,
MVK, MX1, MX2, MXD1, MXD3, MXD4, MXI1, MXRA7, MXRA8, MYADM, MYB, MYBBP1A, MYBL1, MYBL2, MYBPC1, MYBPC2, MYBPHL, MYC, MYCBP, MYCBP2, MYCBPAP, MYCL, MYCN, MYD88, MYDGF,
MYEOV, MYG1, MYH10, MYH7B, MYH9, MYL11, MYL12A, MYL12B, MYL4, MYL5, MYL6, MYL6B, MYL9, MYLIP, MYLK, MYLK4, MYNN, MYO10, MYO15A, MYO15B, MYO18A, MYO18B, MYO19, MYO1B, MYO1C,
MYO1D, MYO1E, MYO1F, MYO1G, MYO1H, MYO3B, MYO5A, MYO5B, MYO6, MYO7A, MYO7B, MYO9A, MYO9B, MYOF, MYOM1, MYOM2, MYOM3, MYORG, MYPOP, MYRF, MYRIP, MYSM1, MYT1, MZB1, MZF1,
MZT1, MZT2A, MZT2B, N4BP1, N4BP2, N4BP2L1, N4BP2L2, N4BP3, NAA10, NAA11, NAA15, NAA16, NAA20, NAA25, NAA30, NAA35, NAA38, NAA40, NAA50, NAA60, NAA80, NAAA, NAALADL1, NAALADL2, NAB1,
NAB2, NABP1, NABP2, NACA, NACAD, NACC1, NACC2, NADK, NADK2, NADSYN1, NAE1, NAF1, NAGA, NAGK, NAGLU, NAGPA, NAIF1, NALF1, NAMPT, NANOS1, NANOS3, NANP, NANS, NAP1L1, NAP1L2,
NAP1L4, NAP1L5, NAPA, NAPB, NAPEPLD, NAPG, NAPRT, NAPSA, NARF, NARS1, NARS2, NASP, NAT1, NAT10, NAT14, NAT8, NAT9, NATD1, NAV1, NAV2, NAXD, NAXE, NBAS, NBDY, NBEAL1,
NBEAL2, NBL1, NBN, NBPF1, NBPF11, NBPF12, NBPF15, NBPF19, NBPF26, NBPF3, NBR1, NCALD, NCAM2, NCAPD2, NCAPD3, NCAPG, NCAPG2, NCAPH, NCAPH2, NCBP1, NCBP2, NCBP2AS2, NCBP2L, NCBP3, NCDN,
NCEH1, NCF2, NCF4, NCK1, NCK2, NCKAP1, NCKAP1L, NCKAP5L, NCKIPSD, NCLN, NCOA1, NCOA2, NCOA3, NCOA4, NCOA5, NCOA6, NCOA7, NCOR1, NCOR2, NCR1, NCR2, NCR3, NCR3LG1, NCS1, NCSTN,
NDC1, NDC80, NDE1, NDEL1, NDFIP1, NDFIP2, NDN, NDOR1, NDRG1, NDRG2, NDRG3, NDRG4, NDST1, NDST2, NDUFA1, NDUFA10, NDUFA11, NDUFA12, NDUFA13, NDUFA2, NDUFA3, NDUFA5, NDUFA6, NDUFA7, NDUFA8,
NDUFA9, NDUFAB1, NDUFAF1, NDUFAF2, NDUFAF3, NDUFAF4, NDUFAF5, NDUFAF6, NDUFAF7, NDUFAF8, NDUFB1, NDUFB10, NDUFB2, NDUFB3, NDUFB4, NDUFB5, NDUFB6, NDUFB7, NDUFB8, NDUFB9, NDUFC1, NDUFC2, NDUFC2-KCTD14, NDUFS1, NDUFS2,
NDUFS3, NDUFS4, NDUFS5, NDUFS6, NDUFS7, NDUFS8, NDUFV1, NDUFV2, NDUFV3, NEBL, NECAB2, NECAB3, NECAP1, NECAP2, NECTIN1, NECTIN2, NECTIN4, NEDD1, NEDD4, NEDD4L, NEDD8, NEDD8-MDP1, NEDD9, NEFH, NEIL1,
NEIL2, NEIL3, NEK1, NEK10, NEK11, NEK2, NEK3, NEK4, NEK5, NEK6, NEK7, NEK8, NEK9, NELFA, NELFB, NELFCD, NELFE, NEMF, NEMP1, NEMP2, NENF, NET1, NEU1, NEU3, NEU4,
NEURL2, NEURL3, NEURL4, NEUROD4, NEUROD6, NEUROG2, NF1, NF2, NFASC, NFAT5, NFATC1, NFATC2, NFATC2IP, NFATC3, NFATC4, NFE2, NFE2L1, NFE2L2, NFE2L3, NFIA, NFIB, NFIC, NFIL3, NFIX, NFKB1,
NFKB2, NFKBIA, NFKBIB, NFKBID, NFKBIE, NFKBIL1, NFKBIZ, NFRKB, NFS1, NFU1, NFX1, NFXL1, NFYA, NFYB, NFYC, NGDN, NGEF, NGFR, NGLY1, NGRN, NHEJ1, NHERF1, NHERF2, NHLRC1, NHLRC2,
NHLRC3, NHP2, NHSL1, NHSL3, NIBAN1, NIBAN3, NICN1, NICOL1, NID1, NIF3L1, NIFK, NIN, NINJ1, NIP7, NIPA2, NIPAL3, NIPAL4, NIPBL, NIPSNAP1, NIPSNAP2, NIPSNAP3A, NIPSNAP3B, NISCH, NIT1, NIT2,
NKAIN1, NKAIN4, NKAP, NKAPD1, NKAPL, NKD1, NKG7, NKIRAS1, NKIRAS2, NKPD1, NKRF, NKTR, NKX2-3, NKX3-2, NLE1, NLGN2, NLK, NLN, NLRC3, NLRC4, NLRC5, NLRP1, NLRP14, NLRP6, NLRX1,
NMD3, NME1, NME2, NME3, NME4, NME5, NME6, NME7, NME9, NMNAT1, NMRAL1, NMRK1, NMT1, NMT2, NMU, NMUR1, NNMT, NNT, NOA1, NOAZFP, NOB1, NOC2L, NOC3L, NOC4L, NOCT,
NOD1, NOD2, NODAL, NOG, NOL10, NOL11, NOL12, NOL4, NOL4L, NOL6, NOL7, NOL8, NOL9, NOLC1, NOM1, NOMO1, NONO, NOP10, NOP14, NOP16, NOP2, NOP53, NOP56, NOP58, NOP9,
NOS1AP, NOS3, NOSIP, NOSTRIN, NOTCH1, NOTCH2, NOTCH2NLA, NOTCH4, NOTUM, NOVA2, NOX5, NOXA1, NOXO1, NPAS1, NPAT, NPBWR2, NPC1, NPC1L1, NPC2, NPDC1, NPEPPS, NPFF, NPFFR2, NPHP1, NPHP3,
NPHP4, NPHS1, NPIPB2, NPL, NPLOC4, NPM1, NPM2, NPM3, NPPB, NPPC, NPR1, NPR2, NPRL2, NPRL3, NPTN, NPTXR, NPW, NQO1, NQO2, NR0B2, NR1D1, NR1D2, NR1H2, NR1H3, NR1I3,
NR2C1, NR2C2, NR2C2AP, NR2E1, NR2F1, NR2F2, NR2F6, NR3C1, NR3C2, NR4A1, NR4A2, NR4A3, NR5A2, NR6A1, NRAP, NRARP, NRAS, NRBF2, NRBP1, NRBP2, NRDC, NRDE2, NREP, NRF1, NRG2,
NRG4, NRGN, NRIP1, NRIP2, NRIP3, NRL, NRM, NRN1, NRP1, NRP2, NRROS, NRSN2, NRTN, NRXN1, NRXN2, NSA2, NSD2, NSD3, NSDHL, NSFL1C, NSG2, NSL1, NSMAF, NSMCE1, NSMCE2,
NSMCE3, NSMCE4A, NSMF, NSRP1, NSUN2, NSUN3, NSUN4, NSUN5, NSUN6, NT5C, NT5C2, NT5C3A, NT5DC1, NT5DC2, NT5DC3, NT5DC4, NT5E, NT5M, NTAN1, NTAQ1, NTHL1, NTMT1, NTN3, NTNG1, NTNG2,
NTPCR, NTRK1, NTRK3, NUAK2, NUB1, NUBP1, NUBP2, NUBPL, NUCB1, NUCB2, NUCKS1, NUCLEOLIN, NUDC, NUDCD1, NUDCD2, NUDCD3, NUDT1, NUDT12, NUDT13, NUDT14, NUDT15, NUDT16, NUDT16L1, NUDT17, NUDT18,
NUDT19, NUDT2, NUDT21, NUDT22, NUDT3, NUDT4, NUDT4B, NUDT5, NUDT6, NUDT8, NUDT9, NUF2, NUFIP1, NUFIP2, NUMA1, NUMB, NUMBL, NUP107, NUP133, NUP153, NUP155, NUP160, NUP188, NUP205, NUP210,
NUP210L, NUP214, NUP35, NUP37, NUP42, NUP43, NUP50, NUP54, NUP58, NUP62, NUP62CL, NUP85, NUP88, NUP93, NUP98, NUS1, NUSAP1, NUTF2, NUTM1, NVL, NWD1, NXF1, NXN, NXNL2, NXPE2,
NXPE3, NXPH3, NXPH4, NXT1, NXT2, NYAP1, OAF, OARD1, OAS2, OASL, OAT, OAZ1, OAZ2, OAZ3, OBI1, OBSCN-AS1, OBSL1, OCEL1, OCIAD1, OCRL, OCSTAMP, ODAD1, ODAD3, ODAD4, ODC1,
ODF1, ODF2, ODF2L, ODF4, ODR4, OFD1, OGA, OGDH, OGDHL, OGFOD1, OGFOD2, OGFOD3, OGFR, OGFRL1, OGG1, OGN, OGT, OIP5, OLA1, OLFM1, OLFM2, OLFML2A, OLFML2B, OMA1, ONECUT2,
OPA1, OPA3, OPHN1, OPLAH, OPN3, OPN4, OPRL1, OPRM1, OR2AT4, OR2I1, OR2V2, OR4D11, OR51B5, OR51D1, OR52M1, OR7D2, ORAI1, ORAI2, ORAI3, ORC1, ORC2, ORC3, ORC4, ORC5, ORC6,
ORM1, ORM2, ORMDL1, ORMDL2, ORMDL3, OS9, OSBP, OSBP2, OSBPL10, OSBPL11, OSBPL1A, OSBPL2, OSBPL3, OSBPL6, OSBPL7, OSBPL8, OSBPL9, OSCAR, OSCP1, OSER1, OSGEP, OSGEPL1, OSGIN1, OSGIN2, OSM,
OSMR, OSR2, OST4, OSTC, OSTF1, OSTM1, OTOP2, OTUB1, OTUB2, OTUD1, OTUD3, OTUD4, OTUD5, OTUD6B, OTUD7A, OTUD7B, OTULIN, OTX1, OVCA2, OXA1L, OXCT1, OXLD1, OXNAD1, OXR1, OXSM,
OXSR1, OXTR, P2RX1, P2RX4, P2RX5, P2RX6, P2RX7, P2RY1, P2RY10, P2RY11, P2RY12, P2RY8, P3H1, P3H3, P3H4, P4HA1, P4HA2, P4HB, P4HTM, PA2G4, PAAF1, PAAT, PABIR1, PABIR2, PABIR3,
PABPC1, PABPC1L, PABPC4, PABPN1, PACC1, PACRG, PACRGL, PACS1, PACS2, PACSIN1, PACSIN2, PADI2, PADI4, PAF1, PAFAH1B1, PAFAH1B2, PAFAH1B3, PAFAH2, PAG1, PAGR1, PAH, PAICS, PAIP1, PAIP2, PAIP2B,
PAK1, PAK1IP1, PAK2, PAK4, PAK6, PALB2, PALD1, PALLD, PALM, PALM2AKAP2, PALM3, PALMD, PALS1, PALS2, PAM, PAM16, PAN2, PAN3, PANK1, PANK2, PANK3, PANK4, PANO1, PANX1, PANX2,
PAOX, PAPOLA, PAPOLG, PAPSS1, PAPSS2, PAQR3, PAQR4, PAQR8, PAQR9, PARD3, PARD6A, PARD6B, PARD6G, PARG, PARK7, PARL, PARM1, PARN, PARP1, PARP10, PARP11, PARP12, PARP15, PARP16, PARP2,
PARP3, PARP4, PARP6, PARP8, PARPBP, PARS2, PARVB, PARVG, PASD1, PASK, PATL1, PATL2, PATZ1, PAX5, PAX6, PAX8, PAX9, PAXBP1, PAXIP1, PAXX, PBDC1, PBK, PBLD, PBRM1, PBX1,
PBX2, PBX3, PBX4, PBXIP1, PC, PCBD2, PCBP1, PCBP2, PCBP3, PCBP4, PCCA, PCCB, PCDH1, PCDH10, PCDH12, PCDH8, PCDH9, PCDHB16, PCDHGA10, PCDHGA11, PCDHGB1, PCDHGB6, PCDHGB7, PCDHGC3, PCED1A,
PCED1B, PCF11, PCGF1, PCGF2, PCGF3, PCGF5, PCGF6, PCID2, PCIF1, PCK1, PCK2, PCLAF, PCM1, PCMT1, PCMTD1, PCMTD2, PCNA, PCNP, PCNT, PCNX1, PCNX2, PCNX3, PCNX4, PCOLCE, PCP4,
PCSK1, PCSK4, PCSK6, PCSK7, PCSK9, PCTP, PCYOX1L, PCYT1A, PCYT2, PDAP1, PDCD1, PDCD10, PDCD11, PDCD1LG2, PDCD2, PDCD2L, PDCD4, PDCD5, PDCD6, PDCD6IP, PDCD7, PDCL, PDCL3, PDE10A, PDE11A,
PDE12, PDE1B, PDE3B, PDE4A, PDE4C, PDE4D, PDE5A, PDE6D, PDE7A, PDE7B, PDE8A, PDE9A, PDF, PDGFA, PDGFB, PDGFRB, PDHA1, PDHB, PDHX, PDIA3, PDIA4, PDIA5, PDIA6, PDIK1L, PDK1,
PDK2, PDK3, PDK4, PDLIM1, PDLIM3, PDLIM4, PDLIM5, PDLIM7, PDP1, PDP2, PDPK1, PDPN, PDPR, PDRG1, PDS5A, PDS5B, PDSS1, PDSS2, PDXDC1, PDXK, PDXP, PDZD11, PDZD2, PDZD7, PDZD8,
PDZD9, PDZK1, PDZK1IP1, PDZRN3, PEA15, PEAK1, PEAK3, PEAR1, PEBP1, PEBP4, PECR, PEDS1, PEDS1-UBE2V1, PEF1, PEG10, PEG3, PELI1, PELI3, PELP1, PEMT, PENK, PEPD, PER1, PER2, PER3,
PES1, PET100, PET117, PEX1, PEX10, PEX11B, PEX11G, PEX12, PEX13, PEX14, PEX19, PEX2, PEX26, PEX3, PEX39, PEX5, PEX6, PEX7, PFAS, PFDN1, PFDN2, PFDN4, PFDN5, PFDN6, PFKFB1,
PFKFB2, PFKFB3, PFKFB4, PFKL, PFKM, PFN1, PFN3, PFN4, PGAM1, PGAM5, PGAP1, PGAP2, PGAP4, PGBD1, PGBD2, PGBD3, PGBD4, PGBD5, PGC, PGD, PGGHG, PGGT1B, PGK1, PGLS, PGM2,
PGM2L1, PGM3, PGP, PGPEP1, PGRMC1, PGRMC2, PGS1, PHACTR1, PHACTR2, PHACTR3, PHACTR4, PHAF1, PHAX, PHB1, PHB2, PHC1, PHC2, PHC3, PHETA1, PHF1, PHF10, PHF11, PHF12, PHF13, PHF14,
PHF19, PHF2, PHF20, PHF20L1, PHF21A, PHF23, PHF24, PHF3, PHF5A, PHF6, PHF7, PHF8, PHGDH, PHIP, PHKA2, PHKB, PHKG2, PHLDA1, PHLDA2, PHLDA3, PHLDB1, PHLDB3, PHLPP1, PHOSPHO1, PHOSPHO2,
PHPT1, PHRF1, PHTF1, PHTF2, PHYH, PHYHIP, PHYKPL, PI16, PI4K2A, PI4K2B, PI4KA, PI4KB, PIANP, PIAS1, PIAS2, PIAS4, PIBF1, PICALM, PICK1, PIDD1, PIERCE1, PIERCE2, PIEZO1, PIEZO2, PIF1,
PIGA, PIGB, PIGBOS1, PIGC, PIGF, PIGG, PIGH, PIGK, PIGL, PIGM, PIGN, PIGO, PIGP, PIGQ, PIGS, PIGT, PIGU, PIGV, PIGW, PIGX, PIGY, PIGZ, PIH1D1, PIH1D2, PIK3AP1,
PIK3C2A, PIK3C2B, PIK3C3, PIK3CA, PIK3CB, PIK3CG, PIK3IP1, PIK3R1, PIK3R2, PIK3R3, PIK3R4, PIK3R5, PIK3R6, PIKFYVE, PILRA, PIM1, PIM2, PIM3, PIMREG, PIN1, PIN4, PINK1, PINLYP, PINX1, PIP4K2A,
PIP4K2B, PIP4K2C, PIP4P1, PIP4P2, PIP5K1A, PIP5K1B, PIP5K1C, PIP5KL1, PIPOX, PIR, PISD, PITHD1, PITPNA, PITPNB, PITPNC1, PITPNM1, PITPNM2, PITPNM3, PITRM1, PITX1, PITX3, PIWIL2, PIWIL4, PJA1, PJA2,
PJVK, PKD1, PKD1L2, PKD2L2, PKDCC, PKHD1L1, PKIA, PKIB, PKIG, PKLR, PKM, PKMYT1, PKN1, PKN2, PKN3, PKNOX1, PKP2, PKP4, PLA2G12A, PLA2G15, PLA2G2A, PLA2G4B, PLA2G4C, PLA2G4D, PLA2G4F,
PLA2G6, PLAA, PLAAT1, PLAAT2, PLAAT3, PLAAT4, PLAAT5, PLAC8, PLAG1, PLAGL1, PLAGL2, PLAT, PLAU, PLAUR, PLBD1, PLBD2, PLCB1, PLCB2, PLCB3, PLCD1, PLCD3, PLCG1, PLCG2, PLCH1, PLCH2,
PLCL1, PLCL2, PLCXD1, PLCXD2, PLD1, PLD2, PLD3, PLD6, PLEC, PLEK, PLEKHA1, PLEKHA2, PLEKHA3, PLEKHA4, PLEKHA5, PLEKHA8, PLEKHB1, PLEKHB2, PLEKHF1, PLEKHF2, PLEKHG1, PLEKHG2, PLEKHG4, PLEKHG5, PLEKHH1,
PLEKHH2, PLEKHH3, PLEKHJ1, PLEKHM1, PLEKHM2, PLEKHM3, PLEKHN1, PLEKHO1, PLEKHO2, PLG, PLGRKT, PLIN3, PLIN5, PLK1, PLK2, PLK3, PLK4, PLLP, PLOD2, PLOD3, PLP2, PLPBP, PLPP5, PLPP6, PLPP7,
PLPPR1, PLPPR2, PLPPR3, PLRG1, PLS1, PLSCR1, PLSCR2, PLSCR3, PLSCR4, PLTP, PLVAP, PLXDC1, PLXNA2, PLXNB1, PLXNB2, PLXNB3, PLXNC1, PM20D2, PMAIP1, PMCH, PMEL, PMEPA1, PMF1, PMFBP1, PMIS2,
PML, PMM1, PMM2, PMP22, PMPCA, PMPCB, PMS1, PMS2, PMVK, PNCK, PNISR, PNKD, PNKP, PNMA1, PNMA8A, PNMA8C, PNMT, PNN, PNO1, PNOC, PNPLA1, PNPLA2, PNPLA3, PNPLA4, PNPLA6,
PNPLA7, PNPLA8, PNPO, PNPT1, PNRC1, PNRC2, POC1A, POC1B, POC1B-GALNT4, POC5, PODXL2, POFUT1, POFUT2, POFUT3, POFUT4, POGK, POGLUT1, POGLUT2, POGLUT3, POGZ, POLA1, POLA2, POLB, POLD1, POLD2,
POLD3, POLD4, POLDIP2, POLDIP3, POLE, POLE2, POLE3, POLE4, POLG, POLG2, POLH, POLI, POLK, POLL, POLM, POLN, POLQ, POLR1A, POLR1B, POLR1C, POLR1D, POLR1E, POLR1F, POLR1G, POLR1H,
POLR2A, POLR2B, POLR2C, POLR2D, POLR2E, POLR2F, POLR2G, POLR2H, POLR2I, POLR2J, POLR2J3, POLR2K, POLR2L, POLR2M, POLR3A, POLR3B, POLR3C, POLR3D, POLR3E, POLR3F, POLR3G, POLR3GL, POLR3H, POLR3K, POLRMT,
POM121, POM121C, POMGNT1, POMGNT2, POMK, POMP, POMT1, POMT2, POMZP3, PON2, PON3, POP1, POP4, POP5, POP7, POPDC2, POR, PORCN, POT1, POU2AF1, POU2F1, POU2F2, POU2F3, POU3F1, POU3F2,
POU4F1, POU4F2, POU6F1, POU6F2, PPA2, PPAN, PPARD, PPARG, PPARGC1A, PPARGC1B, PPAT, PPCDC, PPCS, PPDPF, PPEF1, PPFIA1, PPFIA3, PPFIA4, PPFIBP1, PPFIBP2, PPHLN1, PPIA, PPIB, PPID, PPIE,
PPIF, PPIG, PPIH, PPIL1, PPIL2, PPIL3, PPIL4, PPIL6, PPIP5K2, PPM1A, PPM1B, PPM1D, PPM1E, PPM1F, PPM1G, PPM1H, PPM1J, PPM1K, PPM1L, PPM1M, PPM1N, PPME1, PPOX, PPP1CA, PPP1CB,
PPP1CC, PPP1R10, PPP1R11, PPP1R12A, PPP1R12B, PPP1R12C, PPP1R13B, PPP1R13L, PPP1R14A, PPP1R14B, PPP1R15A, PPP1R15B, PPP1R16A, PPP1R16B, PPP1R1B, PPP1R2, PPP1R21, PPP1R26, PPP1R2C, PPP1R35, PPP1R37, PPP1R3B, PPP1R3D, PPP1R3E, PPP1R3F,
PPP1R42, PPP1R7, PPP1R8, PPP1R9B, PPP2CA, PPP2CB, PPP2R1A, PPP2R1B, PPP2R2A, PPP2R2D, PPP2R3A, PPP2R3B, PPP2R3C, PPP2R5A, PPP2R5B, PPP2R5C, PPP2R5D, PPP2R5E, PPP3CB, PPP3CC, PPP3R1, PPP4C, PPP4R1, PPP4R2, PPP4R3A,
PPP4R3B, PPP5C, PPP5D1P, PPP6C, PPP6R1, PPP6R2, PPP6R3, PPRC1, PPT1, PPT2, PPTC7, PPWD1, PQBP1, PRADC1, PRAF2, PRAG1, PRAM1, PRAME, PRC1, PRCC, PRCP, PRDM1, PRDM10, PRDM11, PRDM15,
PRDM2, PRDM4, PRDM6, PRDM8, PRDX1, PRDX2, PRDX3, PRDX4, PRDX5, PRDX6, PREB, PRELID1, PRELID2, PRELID3A, PRELID3B, PREP, PREPL, PREX1, PRF1, PRH1, PRICKLE1, PRICKLE2, PRICKLE3, PRICKLE4, PRIM1,
PRIM2, PRIMPOL, PRKAA1, PRKAB1, PRKAB2, PRKACA, PRKACB, PRKAG1, PRKAG2, PRKAR1A, PRKAR1B, PRKAR2A, PRKAR2B, PRKCA, PRKCB, PRKCD, PRKCE, PRKCH, PRKCI, PRKCQ, PRKCSH, PRKCZ, PRKD1, PRKD2, PRKD3,
PRKDC, PRKN, PRKRA, PRKRIP1, PRL, PRLR, PRMT1, PRMT2, PRMT2IP, PRMT3, PRMT5, PRMT6, PRMT7, PRMT9, PRND, PRNP, PROCA1, PROKR1, PROM2, PRORP, PROS1, PROSER1, PROSER2, PROSER3, PROX1,
PRP4K, PRPF18, PRPF19, PRPF3, PRPF31, PRPF38A, PRPF38B, PRPF39, PRPF4, PRPF40A, PRPF40B, PRPF6, PRPF8, PRPS1, PRPS2, PRPSAP1, PRPSAP2, PRR11, PRR12, PRR13, PRR14, PRR14L, PRR16, PRR18, PRR19,
PRR3, PRR4, PRR5, PRR5-ARHGAP8, PRR5L, PRR7, PRRC1, PRRC2A, PRRC2B, PRRC2C, PRRG2, PRRT1, PRRT2, PRRT3, PRSS12, PRSS16, PRSS27, PRSS45P, PRSS50, PRSS51, PRTFDC1, PRUNE1, PRUNE2, PRX, PRXL2A,
PRXL2B, PRXL2C, PSAP, PSAT1, PSCA, PSD, PSD4, PSEN1, PSEN2, PSENEN, PSIP1, PSKH1, PSMA1, PSMA2, PSMA3, PSMA4, PSMA5, PSMA6, PSMA7, PSMB1, PSMB10, PSMB3, PSMB4, PSMB5, PSMB6,
PSMB7, PSMB8, PSMB9, PSMC1, PSMC2, PSMC3, PSMC3IP, PSMC4, PSMC5, PSMC6, PSMD1, PSMD10, PSMD11, PSMD12, PSMD13, PSMD14, PSMD2, PSMD3, PSMD4, PSMD5, PSMD6, PSMD7, PSMD8, PSMD9, PSME1,
PSME3, PSME3IP1, PSME4, PSMF1, PSMG1, PSMG2, PSMG3, PSMG4, PSORS1C1, PSPC1, PSPH, PSRC1, PSTK, PSTPIP1, PSTPIP2, PTAFR, PTAR1, PTBP1, PTBP2, PTBP3, PTCD1, PTCD2, PTCD3, PTCH1, PTCH2,
PTDSS1, PTDSS2, PTEN, PTER, PTGDS, PTGER1, PTGER2, PTGER3, PTGER4, PTGES2, PTGES3, PTGES3L, PTGIR, PTGR1, PTGR2, PTGR3, PTGS2, PTK2, PTK2B, PTK6, PTK7, PTMA, PTMS, PTOV1, PTP4A1,
PTP4A2, PTP4A3, PTPA, PTPDC1, PTPMT1, PTPN1, PTPN11, PTPN12, PTPN14, PTPN18, PTPN2, PTPN21, PTPN22, PTPN23, PTPN4, PTPN6, PTPN7, PTPN9, PTPRA, PTPRC, PTPRCAP, PTPRF, PTPRH, PTPRJ, PTPRK,
PTPRM, PTPRN, PTPRN2, PTPRS, PTPRU, PTRH1, PTRH2, PTRHD1, PTS, PTTG1, PTTG1IP, PUDP, PUF60, PUM1, PUM2, PUM3, PURA, PURB, PURG, PUS1, PUS10, PUS3, PUS7, PUS7L, PUSL1,
PVALB, PVRIG, PWP1, PWP2, PWWP2A, PWWP2B, PWWP3A, PXDC1, PXK, PXMP2, PXMP4, PXN, PXT1, PXYLP1, PYCR1, PYCR2, PYCR3, PYGB, PYGM, PYGO2, PYM1, PYROXD1, PYROXD2, PYURF, QARS1,
QDPR, QKI, QNG1, QPCTL, QRFP, QRICH1, QRSL1, QSER1, QSOX1, QSOX2, QTGAL, QTMAN, QTRT1, QTRT2, R3HCC1, R3HCC1L, R3HDM1, R3HDM2, R3HDM4, RAB10, RAB11A, RAB11B, RAB11FIP1, RAB11FIP2, RAB11FIP3,
RAB11FIP4, RAB11FIP5, RAB12, RAB13, RAB17, RAB18, RAB1A, RAB1B, RAB20, RAB21, RAB22A, RAB24, RAB25, RAB26, RAB27A, RAB28, RAB29, RAB2A, RAB2B, RAB30, RAB31, RAB32, RAB33B, RAB34, RAB35,
RAB36, RAB37, RAB39A, RAB39B, RAB3A, RAB3B, RAB3C, RAB3D, RAB3GAP1, RAB3GAP2, RAB3IL1, RAB3IP, RAB40B, RAB40C, RAB42, RAB4A, RAB4B, RAB5A, RAB5B, RAB5C, RAB5IF, RAB6A, RAB7A, RAB8A, RAB8B,
RAB9A, RABAC1, RABEP1, RABEP2, RABEPK, RABGAP1, RABGAP1L, RABGEF1, RABGGTA, RABGGTB, RABIF, RABL2B, RABL3, RABL6, RAC1, RAC2, RAC3, RACGAP1, RACK1, RAD1, RAD17, RAD18, RAD21, RAD21L1, RAD23A,
RAD23B, RAD50, RAD51, RAD51AP1, RAD51AP2, RAD51B, RAD51C, RAD51D, RAD52, RAD54B, RAD54L, RAD54L2, RAD9A, RAD9B, RADIL, RADX, RAE1, RAET1E, RAF1, RAG1, RAI1, RAI14, RALA, RALB, RALBP1,
RALGAPA1, RALGAPA2, RALGAPB, RALGDS, RALGPS1, RALGPS2, RALY, RAMAC, RAMP1, RAN, RANBP1, RANBP10, RANBP2, RANBP3, RANBP6, RANBP9, RANGAP1, RANGRF, RAP1A, RAP1B, RAP1GAP, RAP1GDS1, RAP2A, RAP2B, RAP2C,
RAPGEF1, RAPGEF2, RAPGEF3, RAPGEF6, RAPGEFL1, RAPH1, RARA, RARB, RARS1, RARS2, RASA1, RASA2, RASAL1, RASAL2, RASD1, RASD2, RASGEF1B, RASGEF1C, RASGRF1, RASGRP1, RASGRP2, RASGRP3, RASGRP4, RASIP1, RASL10B,
RASL11B, RASL12, RASSF1, RASSF2, RASSF3, RASSF4, RASSF5, RASSF6, RASSF7, RASSF8, RAVER1, RAVER2, RB1, RB1CC1, RBAK, RBAK-RBAKDN, RBBP4, RBBP5, RBBP6, RBBP7, RBBP8, RBBP9, RBCK1, RBFA, RBFOX2,
RBIS, RBKS, RBL1, RBL2, RBM10, RBM11, RBM12, RBM12B, RBM14, RBM15, RBM15B, RBM17, RBM18, RBM19, RBM20, RBM22, RBM23, RBM25, RBM26, RBM27, RBM28, RBM3, RBM33, RBM34, RBM38,
RBM39, RBM4, RBM41, RBM42, RBM43, RBM45, RBM47, RBM48, RBM4B, RBM5, RBM6, RBM7, RBM8A, RBMS2, RBMX, RBMX2, RBMXL1, RBMXL3, RBP1, RBP4, RBP5, RBPJ, RBPJL, RBSN, RBX1,
RC3H1, RC3H2, RCAN1, RCBTB2, RCC1, RCC1L, RCC2, RCCD1, RCE1, RCHY1, RCL1, RCN1, RCN2, RCN3, RCOR1, RCOR2, RCOR3, RCSD1, RD3L, RDH10, RDH11, RDH12, RDH13, RDH14, RDM1,
RDX, REC8, RECQL, RECQL4, RECQL5, REDIC1, REEP3, REEP4, REEP5, REEP6, REG4, REL, RELA, RELB, RELCH, RELL1, RELL2, RELN, RELT, REM2, REN, RENBP, REPIN1, REPS1, REPS2,
RER1, RERE, RERG, RESF1, RESP18, REST, RETREG2, RETREG3, RETSAT, REV1, REV3L, REX1BD, REXO1, REXO2, REXO4, REXO5, RFC1, RFC2, RFC3, RFC4, RFC5, RFESD, RFFL, RFK, RFLNA,
RFNG, RFPL2, RFPL3S, RFT1, RFWD3, RFX1, RFX2, RFX3, RFX5, RFX7, RFXANK, RFXAP, RGCC, RGL1, RGL2, RGL4, RGMA, RGMB, RGP1, RGPD8, RGS1, RGS10, RGS12, RGS14, RGS16,
RGS19, RGS2, RGS20, RGS3, RGS5, RGS9, RGS9BP, RHAG, RHBDD1, RHBDD2, RHBDD3, RHBDF1, RHBDF2, RHBDL1, RHCE, RHCG, RHD, RHEB, RHEBL1, RHEX, RHNO1, RHOB, RHOBTB1, RHOBTB3, RHOC,
RHOD, RHOF, RHOG, RHOH, RHOQ, RHOT1, RHOT2, RHOV, RHPN1, RHPN2, RIBC1, RIC1, RIC8A, RIC8B, RICTOR, RIDA, RIF1, RIGI, RIIAD1, RILP, RILPL1, RILPL2, RIMOC1, RIMS3, RIN1,
RIN2, RIN3, RING1, RINL, RINT1, RIOK1, RIOK2, RIOK3, RIOX1, RIOX2, RIPK1, RIPK2, RIPK4, RIPOR1, RIPOR2, RIPOR3, RIT1, RITA1, RLF, RLIG1, RLIM, RLN3, RMC1, RMDN1, RMDN3,
RMI1, RMI2, RMND1, RMND5A, RMND5B, RMP64, RNASE4, RNASE6, RNASEH1, RNASEH2A, RNASEH2B, RNASEH2C, RNASEK, RNASEK-C17orf49, RNASEL, RNASET2, RND1, RND2, RND3, RNF10, RNF103, RNF11, RNF111, RNF113A, RNF113B,
RNF114, RNF115, RNF121, RNF122, RNF123, RNF125, RNF126, RNF13, RNF130, RNF135, RNF138, RNF139, RNF14, RNF141, RNF144A, RNF145, RNF146, RNF149, RNF150, RNF151, RNF157, RNF166, RNF167, RNF168, RNF169,
RNF170, RNF181, RNF182, RNF185, RNF187, RNF19A, RNF19B, RNF2, RNF20, RNF207, RNF208, RNF212, RNF213, RNF214, RNF215, RNF216, RNF217, RNF220, RNF222, RNF227, RNF24, RNF25, RNF26, RNF32, RNF34,
RNF38, RNF4, RNF40, RNF41, RNF43, RNF44, RNF5, RNF6, RNF7, RNF8, RNFT1, RNFT2, RNGTT, RNH1, RNMT, RNPC3, RNPEPL1, RNPS1, RO60, ROBO3, ROCK1, ROCK2, ROGDI, ROM1, ROMO1,
ROPN1L, ROR2, RORA, RP2, RP9, RPA1, RPA2, RPA3, RPAIN, RPAP1, RPAP2, RPAP3, RPE, RPF1, RPF2, RPGR, RPGRIP1, RPGRIP1L, RPH3A, RPH3AL, RPIA, RPL10, RPL10A, RPL11, RPL12,
RPL13, RPL13A, RPL14, RPL15, RPL17, RPL17-C18orf32, RPL18, RPL18A, RPL19, RPL21, RPL22, RPL22L1, RPL23, RPL23A, RPL24, RPL26, RPL26L1, RPL27, RPL27A, RPL28, RPL29, RPL3, RPL30, RPL31, RPL32,
RPL34, RPL35, RPL35A, RPL36, RPL36A, RPL36A-HNRNPH2, RPL36AL, RPL37, RPL37A, RPL38, RPL39, RPL39L, RPL3L, RPL4, RPL41, RPL5, RPL6, RPL7, RPL7A, RPL7L1, RPL8, RPL9, RPLP0, RPLP1, RPLP2,
RPN1, RPN2, RPP14, RPP21, RPP25L, RPP30, RPP38, RPP40, RPRD1A, RPRD1B, RPRD2, RPS10, RPS10-NUDT3, RPS11, RPS12, RPS13, RPS14, RPS15, RPS15A, RPS16, RPS17, RPS18, RPS19, RPS19BP1, RPS2,
RPS20, RPS21, RPS23, RPS24, RPS25, RPS26, RPS27, RPS27A, RPS27L, RPS28, RPS29, RPS3, RPS3A, RPS4X, RPS4Y1, RPS5, RPS6, RPS6KA1, RPS6KA2, RPS6KA3, RPS6KA4, RPS6KA5, RPS6KA6, RPS6KB1, RPS6KB2,
RPS6KC1, RPS6KL1, RPS7, RPS8, RPS9, RPSA, RPTOR, RPUSD1, RPUSD2, RPUSD3, RPUSD4, RRAD, RRAGA, RRAGB, RRAGC, RRAGD, RRAS, RRAS2, RRBP1, RREB1, RRM1, RRM2, RRM2B, RRN3, RRP1,
RRP12, RRP15, RRP1B, RRP36, RRP7A, RRP8, RRP9, RRS1, RSAD1, RSAD2, RSBN1, RSBN1L, RSF1, RSL1D1, RSL24D1, RSPH1, RSPH14, RSPH3, RSPH4A, RSPH6A, RSPO2, RSPRY1, RSRC1, RSRC2, RSRP1,
RSU1, RTBDN, RTCA, RTCB, RTEL1, RTEL1-TNFRSF6B, RTF1, RTF2, RTKN, RTL10, RTL5, RTL6, RTL8A, RTL8C, RTN2, RTN3, RTN4, RTN4IP1, RTN4R, RTN4RL2, RTP4, RTRAF, RTTN, RUBCN, RUBCNL,
RUFY1, RUFY2, RUMY1, RUMY2, RUNDC1, RUNDC3A, RUNX1, RUNX1T1, RUNX3, RUSC1, RUSC2, RUSF1, RUVBL1, RUVBL2, RWDD1, RWDD2A, RWDD2B, RWDD3, RWDD4, RXFP3, RXRA, RXRB, RXYLT1, RYBP, RYK,
RYR1, S100A1, S100A11, S100A13, S100A14, S100A16, S100A2, S100A6, S100A7A, S100P, S100PBP, S100Z, S1PR1, S1PR2, S1PR5, SAA4, SAAL1, SAC3D1, SACK1A, SACK1D, SACK1E, SACK1F, SACK1G, SACK1H, SACM1L,
SACS, SAE1, SAFB, SAFB2, SAG, SAMD10, SAMD11, SAMD12, SAMD13, SAMD14, SAMD3, SAMD4A, SAMD4B, SAMD5, SAMD8, SAMHD1, SAMM50, SAMSN1, SAMTOR, SANBR, SAP130, SAP18, SAP25, SAP30, SAP30BP,
SAP30L, SAPCD2, SAR1A, SAR1B, SARAF, SARDH, SARM1, SARNP, SARS1, SARS2, SART1, SART3, SASH3, SASS6, SAT1, SAT2, SATB2, SATL1, SAV1, SAXO1, SAXO2, SAXO4, SAXO5, SAXO6, SAYSD1,
SBDS, SBF1, SBF2, SBK3, SBNO1, SBNO2, SC5D, SCAF1, SCAF11, SCAF4, SCAF8, SCAI, SCAMP1, SCAMP2, SCAMP3, SCAMP4, SCAMP5, SCAND1, SCAND3, SCAP, SCAPER, SCARA5, SCARB1, SCARB2, SCARF1,
SCCPDH, SCD, SCEL, SCFD1, SCFD2, SCG2, SCG3, SCG5, SCGB2B2, SCGN, SCIMP, SCIN, SCLT1, SCLY, SCMH1, SCML1, SCML2, SCN1B, SCN3A, SCN3B, SCN4B, SCN5A, SCN7A, SCN8A, SCN9A,
SCNM1, SCNN1A, SCNN1D, SCNN1G, SCO1, SCO2, SCOC, SCP2, SCPEP1, SCRIB, SCRN2, SCRN3, SCRT1, SCRT2, SCT, SCUBE1, SCYGR10, SCYL1, SCYL2, SCYL3, SDAD1, SDC1, SDC4, SDCBP, SDCBP2,
SDCCAG8, SDE2, SDF2, SDF2L1, SDF4, SDHA, SDHAF1, SDHAF2, SDHAF3, SDHAF4, SDHB, SDHC, SDHD, SDK1, SDR39U1, SDR42E1, SDSL, SEC11A, SEC11C, SEC13, SEC14L1, SEC14L2, SEC14L4, SEC14L5, SEC16A,
SEC16B, SEC22A, SEC22B, SEC22C, SEC23A, SEC23B, SEC23IP, SEC24A, SEC24B, SEC24C, SEC24D, SEC31A, SEC61A1, SEC61A2, SEC61B, SEC61G, SEC62, SEC63, SECISBP2, SECISBP2L, SECTM1, SEH1L, SEL1L, SEL1L3, SELENOF,
SELENOH, SELENOI, SELENOK, SELENOM, SELENOO, SELENOP, SELENOS, SELENOT, SELENOW, SELL, SELPLG, SEM1, SEMA3B, SEMA3C, SEMA3F, SEMA3G, SEMA4B, SEMA4C, SEMA4D, SEMA4F, SEMA4G, SEMA6A, SEMA6C, SEMA7A, SENP1,
SENP2, SENP3, SENP3-EIF4A1, SENP5, SENP6, SENP7, SENP8, SEPHS1, SEPHS2, SEPSECS, SEPTIN1, SEPTIN10, SEPTIN11, SEPTIN2, SEPTIN4, SEPTIN5, SEPTIN6, SEPTIN7, SEPTIN8, SEPTIN9, SERAC1, SERBP1, SERF2, SERGEF, SERINC1,
SERINC3, SERINC4, SERINC5, SERP1, SERPINA10, SERPINA11, SERPINA12, SERPINA7, SERPINB1, SERPINB10, SERPINB2, SERPINB6, SERPINB8, SERPINB9, SERPINE1, SERPINF1, SERPINH1, SERPINI1, SERTAD1, SERTAD2, SERTAD3, SERTAD4, SESN1, SESN2, SESN3,
SET, SETBP1, SETD1A, SETD1B, SETD2, SETD3, SETD5, SETD6, SETD7, SETD9, SETDB1, SETDB2, SETMAR, SETX, SEZ6, SEZ6L2, SF1, SF3A1, SF3A2, SF3A3, SF3B1, SF3B2, SF3B3, SF3B4, SF3B5,
SF3B6, SFI1, SFMBT1, SFMBT2, SFN, SFPQ, SFR1, SFSWAP, SFT2D1, SFT2D2, SFT2D3, SFTA2, SFTPA1, SFTPA2, SFXN1, SFXN2, SFXN3, SFXN4, SFXN5, SGCE, SGF29, SGIP1, SGK1, SGK2, SGK3,
SGMS1, SGO1, SGO2, SGPL1, SGPP1, SGPP2, SGSM1, SGSM2, SGSM3, SGTA, SGTB, SH2B1, SH2B2, SH2B3, SH2D2A, SH2D3A, SH2D3C, SH2D4A, SH2D4B, SH2D5, SH2D6, SH2D7, SH3BGR, SH3BGRL, SH3BGRL2,
SH3BGRL3, SH3BP1, SH3BP2, SH3BP5, SH3BP5L, SH3D19, SH3GL1, SH3GL3, SH3GLB1, SH3GLB2, SH3KBP1, SH3PXD2A, SH3RF1, SH3RF2, SH3RF3, SH3TC1, SH3YL1, SHANK2, SHARPIN, SHB, SHBG, SHC1, SHC2, SHC4, SHCBP1,
SHF, SHFL, SHH, SHISA3, SHISA4, SHISA5, SHISA7, SHISA8, SHKBP1, SHLD1, SHLD2, SHLD3, SHMT1, SHMT2, SHOC2, SHPK, SHPRH, SHQ1, SHROOM1, SIAE, SIAH1, SIAH2, SIDT1, SIDT2, SIGIRR,
SIGLEC10, SIGLEC6, SIGMAR1, SIK2, SIK3, SIKE1, SIL1, SIN3A, SIN3B, SINHCAF, SIPA1, SIPA1L1, SIPA1L3, SIRAL1, SIRAL2, SIRPB1, SIRPD, SIRT1, SIRT2, SIRT3, SIRT4, SIRT5, SIRT6, SIRT7, SIT1,
SIVA1, SIX1, SIX4, SIX5, SKA1, SKA2, SKA3, SKAP1, SKAP2, SKI, SKIC2, SKIC3, SKIC8, SKIDA1, SKIL, SKOR2, SKP1, SKP2, SLA2, SLAIN1, SLAIN2, SLAMF7, SLAMF9, SLBP, SLC10A3,
SLC10A4, SLC10A7, SLC11A2, SLC12A2, SLC12A5, SLC12A6, SLC12A8, SLC12A9, SLC13A3, SLC14A1, SLC14A2, SLC15A3, SLC15A4, SLC16A1, SLC16A10, SLC16A11, SLC16A13, SLC16A3, SLC16A5, SLC16A6, SLC16A7, SLC17A1, SLC17A5, SLC17A7, SLC17A9,
SLC18A1, SLC18A2, SLC18B1, SLC19A1, SLC19A2, SLC1A1, SLC1A4, SLC1A5, SLC20A1, SLC20A2, SLC22A11, SLC22A14, SLC22A15, SLC22A17, SLC22A23, SLC22A31, SLC22A4, SLC22A5, SLC22A8, SLC22A9, SLC23A1, SLC24A1, SLC25A1, SLC25A10, SLC25A11,
SLC25A12, SLC25A13, SLC25A14, SLC25A15, SLC25A16, SLC25A19, SLC25A20, SLC25A22, SLC25A23, SLC25A24, SLC25A25, SLC25A26, SLC25A27, SLC25A28, SLC25A29, SLC25A3, SLC25A30, SLC25A32, SLC25A33, SLC25A35, SLC25A36, SLC25A37, SLC25A38, SLC25A39, SLC25A4
